Organism: Homo sapiens
Source: Harmonizome dataset HMDB Metabolites of Enzymes
Set type: metabolite
Association: protein-metabolite associations by manual literature curation
Measurement: association by literature curation

Genes (42):
ATP8B1, ATP8B4, ATP8B2, PISD, ABHD4, PLD3, PLSCR5, SELENOI, PLSCR4, PLA2G2E, PLA2G12B, PLA2G2D, ATP11B, PLA2G4B, ATP8A1, PLA2G10, PLA2G6, PLA2G3, PLA2G5, PLD2, ATP9A, PLTP, ATP10D, PLD4, PLSCR2,
PLA2G2F, NAPEPLD, ATP11A, ATP10B, CEPT1, ATP8B3, PEMT, PLSCR1, PLA2G4A, ATP8A2, PLA2G1B, PLSCR3, PEBP1, ATP10A, ATP11C, PLD1, PEBP4

Gene set: PE(18:4(6Z,9Z,12Z,15Z)/22:1(13Z))
Link: http://www.hmdb.ca/metabolites/HMDB09205
